Organism: Homo sapiens
Source: Human Phenotype Ontology gene annotations

Genes with this phenotype in their diseases (2):
- RNU2-2 (RNA, U2 small nuclear 2): developmental and epileptic encephalopathy 119 (OMIM:621304, 1/1)
- SALL4 (spalt like transcription factor 4): Duane-radial ray syndrome (OMIM:607323)

Phenotype: Impaired convergence
Reduced ability to turn the eyes inward in order to focus on a nearby object.
Identifier: HP:0000619
Synonyms: Convergence insufficiency
Parent terms: is a Abnormal conjugate eye movement
